Neotragus moschatus: curated Gene Ontology annotations
Source: UniProt-GOA
Evidence codes: ISS sequence or structural similarity

respiratory chain complex IV assembly (biological process, GO:0008535)
- MT-CO3 (Cytochrome c oxidase subunit 3): involved in, ISS

mitochondrial inner membrane (cellular component, GO:0005743)
- MT-CYB (Cytochrome b): located in, ISS
- MT-CO3: located in, ISS

respiratory chain complex IV (cellular component, GO:0045277)
- MT-CO3: part of, ISS

cytochrome-c oxidase activity (molecular function, GO:0004129)
- MT-CO3: enables, ISS
